KP4
Homo sapiens, Harmonizome dataset CCLE Cell Line Gene CNV Profiles

A immortal human cell line cell that has the characteristics: Pancreatic ductal cell carcinoma. Mother cell line of KP4-1, -2, and -3. (Cell Line Ontology, CLO_0050109)

Set type: cell line
Association: gene-cell line associations by copy number variation of gene across cell lines
Measurement: copy number variation by microarray

High copy number (458):
CCNB2, CNOT8, GEMIN5, MRPL22, FAXDC2, SYBU, NUDCD1, ENY2, PRLH, RAB17, MON1B, EBAG9, BCR, TRHR, PKHD1L1, NPC1, ANKRD29, RIOK3, RMC1, SLC35D4, TTC39C, LAMA3, PLA2G6, DSCC1, TAF2,
ENPP2, MIR2053, SORBS2, LOC100134868, FAM182A, PLEKHG6, TNFRSF1A, SCNN1A, CD9, LTBR, ZNF705A, POU5F1P3, CLEC4A, GAPDH, IFFO1, MRPL51, NCAPD2, SCARNA10, VAMP1, LRRC23, RBPMS2, MIR1272, PIF1, PLEKHO2, DEPTOR,
IGDCC3, PDCD7, UBAP1L, KBTBD13, CLPX, SPG21, ANKDD1A, CILP, NTF3, LAG3, PTMS, CD4, MTFMT, SLC51B, RASL12, LINC00937, P3H3, GPR162, GNB3, TPI1, USP5, SPSB2, CDCA3, C3AR1, FOXJ2,
NECAP1, NANOGNB, NANOG, CLEC4C, ING4, PIANP, ACRBP, NRK, C2CD4A, CHD4, NOP2, LPAR5, SCARNA11, FAM81A, DSTNP2, PCLAF, OAZ2, TRIP4, ZNF609, DDX12P, C2CD4B, LOC145837, MIR629, TLE3, LINC00593,
GCNT3, GTF2A2, RSPO2, BNIP2, SNORD16, SNORD18C, RPL4, SNORD18B, SNORD18A, NDUFA9, DYRK4, AKAP3, ATN1, C12orf57, CD27-AS1, CD27, TAPBPL, MIR141, PTPN6, MIR200C, ENO2, PHB2, SCARNA12, C1RL-AS1, C1RL,
C1R, EMG1, RBP5, C1S, LPCAT3, RPLP1, KIF23, EWSAT1, IGDCC4, PARP16, COPS7A, MIR2116, LDHAL6B, CD163, KCNA1, DPPA3, APOBEC1, GDF3, KCNA5, CD163L1, RPL13P5, ACSM4, ZNF384, MGC15885, MIR190A,
MIR4511, PAQR5, COL14A1, TMEM202, MIR4312, ANP32A-IT1, SNAPC5, SCARNA14, CORO2B, DIS3L, TIPIN, VPS13C, LOC642846, MIR630, ADPGK-AS1, HIGD2B, LINC00987, PZP2P, PZP, ARIH1, LACTB, MAP2K1, RPS27L, RAD51AP1, FERRY3,
FGF6, FOXB1, KCNA6, GALNT8, CLSTN3, PEX5, SPESP1, MLF2, EIF3E, MYO1E, INTS14, PPIB, SNX22, SNX1, APH1B, CA12, TLN2, SLC24A1, DENND4A, GLCE, USP3-AS1, FBXL22, ANP32A, RSRP1, ADPGK,
BBS4, GOLGA6B, C15orf61, IQCH-AS1, IQCH, CLEC6A, PHC1, M6PR, RIMKLB, KLRG1, A2M, A2M-AS1, LINC00612, RAB8B, MEGF11, TPM1, FGF23, SMAD6, ANO2, LCTL, ZWILCH, CSMD3, DPP8, EMC2, AAGAB,
ASAP1-IT1, SMAD3, MINDY2, CIAO2A, CSNK1G1, DAPK2, SLTM, VWF, CLEC4E, CLEC4D, AICDA, MFAP5, A2ML1, USP3, CALML4, KCNV1, TIGAR, SKOR1, ASAP1-IT2, MIR5194, CLN6, LRRN1, ASAP1, TMEM74, RNF111,
ABRA, PIAS1, PARP11, LOC100507424, RHNO1, FOXM1, HERC1, MAP2K5, TRNT1, FAM66C, CRBN, IL5RA, LOC574538, SLC6A12, ANGPT1, ZFPM2, LOC283440, NRIP2, FKBP4, ITFG2, TSPAN9, PRMT8, CRACR2A, CACNA1C-IT3, ANXA13,
HACD3, CYRIB, CACNA1C-AS1, CNTN4-AS2, TULP3, ANXA2, CACNA1C-AS4, FAM91A1, DCP1B, LINC00940, MIR3649, WNT5B, LINC00942, FBXL14, B4GALNT3, OXR1, RNF139, TYW2, GSTT4, CNTN4, LINC00964, ZNF572, SQLE, LRTM2, TATDN1,
CHL1, ADIPOR2, MTSS1, NDUFB9, GSDMC, TMEM65, HAS2, HAS2-AS1, CCDC77, KDM5A, MTBP, RAD52, TRIB1, CACNA2D4, MAL2, NINJ2, LPA, AARD, UTP23, CCN3, MIR3610, RAD21-AS1, RAD21, CLEC2B, KLRF1,
KLRF2, CLEC2A, CLECL1, CLEC12A, CLEC12B, CD69, CLEC1B, KLRB1, CLEC2D, LOC374443, NSMCE2, TNFRSF11B, SLC30A8, EIF3H, MED30, TAS2R31, MRPL13, KLRA1P, MAGOHB, SNTB1, SAMD12-AS1, TAS2R19, CLEC1A, CLEC7A, CLEC9A,
OLR1, TAS2R9, TAS2R10, PRR4, PRH1, GABARAPL1, SLC2A3, TRPS1, TAS2R14, PRH2, TAS2R13, TAS2R20, TAS2R50, TAS2R8, TAS2R7, TMEM52B, KLRC4, SLC2A14, LINC00536, ERC1, LINC00298, KLRD1, WNK1, WASHC5, MIEF2,
SMCR8, SHMT1, YBX3, KLRC1, COLEC10, FOXO3B, FBXW10, TVP23B, SACK1G, ATPAF2, FLII, GID4, LLGL1, ALKBH5, MYO15A, DRG2, TOP3A, KRABD4, SAMD12, EXT1, LINC00977, SPECC1, CDKN1B, PRPSAP2, DRC3,
CHST7, ZNF674-AS1, LOC654342, AKAP10, TRIM16L, LINC00861, SLC5A10, TBC1D28, KRT17P5, MIR613, GPR19, RORA, MAGED1, UXT-AS1, UXT, CXXC1P1, SLC9A7, FTSJ1, SLC38A5, LINC01545, RP2, ZNF674, SPATA31A6, ZNF286B, RPL31,
TEAD4, ALDH3A1, KSR2, GPAT2, CHST10, NMS, NUDT11, PDCL3, PORCN, OTUD5, KCND1, LINC01252, PLP2, SYP, CCDC120, GPKOW, GRIPAP1, WDR45, PRICKLE3, PRAF2, TFE3, IQSEC3, DUSP16, GSPT2, XAGE5,
EVPLL, CFP, ELK1, MIR4769, TIMP1, ARAF, KLRC4-KLRK1, KLRK1

Low copy number (536):
TGFBR1, GABBR2, LEMD3, CFAP298, SYNJ1, LRIT3, ANKS6, EPCIP, CBLIF, PAXBP1-AS1, BANF2, LINC00159, MIS18A, TCP10L, EVA1C, SNORA80A, URB1-DT, PAXBP1, EPCIP-AS1, MGME1, OVOL2, DZANK1, LINC00851, SNX5, SNORD17,
KAT14, ZNF133, PET117, AK9, TYW1, URB1, MITF, RBL1, SMARCAL1, SEMA6D, RRBP1, DSTN, GALNT12, BFSP1, CYP19A1, MRAP, FLRT3, GOLGA6L6, GOLGA8CP, ZNF582, EGFEM1P, NBEAP1, ALCAM, COL15A1, LINC01193,
LOC646214, MICA, HCG26, HCP5, RELCH, CXADRP2, LRP1B, HERC2P3, LPP, FARS2, LOC1720, SFMBT1, DPP10, CHEK2P2, FOXP1, SLC37A1, EPB41L4B, REG3A, REG1CP, MIR4264, TMSB10, LRRTM1, FAM47C, SYK, PLB1,
FOSL2, BRD1, ARNT2, HECW1, FUNDC2P2, MEX3C, XK, CFAP47, CYBB, DYNLT3, H2AP, MAGEB16, LOC90784, NF1P2, TRABD2A, SUCLG1, PPP1R2C, OR2T34, REG1B, FAM47B, PRRG1, WDR27, GGCX, MAT2A, LOC100630918,
KCMF1, IL1RAPL2, GPR34, CXorf38, MED14, MPC1L, ATP6AP2, DDX3X, NYX, REG3G, LINC01270, OTC, RPGR, MID1IP1, UTRN, VAMP5, TMEM150A, SFTPB, SH2D6, USP39, POLR1A, LOC284950, ATOH8, CAPG, GNLY,
C2orf68, VAMP8, RNF181, TGOLN2, PTCD3, MIR4779, SNORD94, SMYD1, MIR4780, FABP1, THNSL2, KRCC1, FOXI3, CD8A, KDM3A, CHMP3, ANAPC1P1, USP9X, LOC100132831, DNAH6, GPR82, FAM47A, TMEM47, MIR548F5, PTPN13,
ELMOD3, ST3GAL5, IMMT, SPMIP9, EIF2AK3, RPIA, LANCL3, MRPL35, RETSAT, ANKRD36BP2, RNF103, CD8B, TSPAN7, MIR4471, PABPC1, SNX31, NAA15, OC90, ATP6V1C1, KLF10, POP1, RRM2B, MIR5680, TCF7L1, UBR5,
MIR548A3, AZIN1, MIR4436A, ZNF706, NACA4P, SLEAR, LINC01281, OR4N3P, POLR2K, FBXO43, COX6C, ANKRD46, YWHAZ, NCKAP5, ERICH5, DCSTAMP, TMEM71, HPYR1, RPL30, SNORA72, RIDA, MED26, MTDH, CASK, SMAD4,
REREP3, RNF19A, PIP4P2, SPAG1, MIR4661, MIR3151, DCAF13, BAALC-AS2, LRP12, ODF1, KCNS2, RAB11A, TMEM70, ELOC, MTERF3, LRRC69, TSPYL5, LAPTM4B, RBM12B-AS1, RBM12B, TMEM67, SLC26A7, NECAB1, CALB1, OTUD6B,
FLJ39080, MIR2052, RIPK2, FSBP, BAALC-AS1, SLC25A32, FBXL19-AS1, BCL7C, MIR762, CTF1, HSD3B7, STX1B, MIR4519, ORAI3, FBXL19, SETD1A, STX4, STAU2-AS1, RPL7, RDH10, LOC100130301, HHLA1, NIPAL2, UBE2W, LY96,
MIR4311, UQCRB, GEM, CIBAR1, MIR378D2, PDP1, LOC285074, LOC100500773, CFAP418, MIR599, MIR875, PLEKHF2, BCOR, RGS22, C8orf88, TMEM64, DECR1, NBN, MIR5681A, MIR5681B, REG1A, CLUHP3, BAALC, CTHRC1, ZNF646,
ZNF668, NDRG1, OSR2, DNAAF11, MATN2, ZBTB10, GDAP1, SLURP1, THEM6, LYPD2, CYP11B1, LY6E, CYP11B2, LY6S-AS1, LY6E-DT, LY6H, OSGIN2, LINC02906, HEY1, CPNE3, RMDN1, ATP6V0D2, NDUFAF6, TP53INP1, INTS8,
CCNE2, OR4F5, DCAF4L2, E2F5, RBIS, TERF1, PI15, AHSP, COX6A2, YBX3P1, ZNF843, VKORC1, PRSS53, PYDC1, HIRA, FABP5, PMP2, MIR548AO, FABP4, FABP9, FABP12, ARC, GML, LY6K, LOC100288181,
PSCA, PTDSS1, FLJ46284, PSKH2, TRIQK, STMN2, MIR5708, MIR31, CA1, CA3, CA2, CA13, WWP1, LOC100288748, ESRP1, DPY19L4, LINC01298, MIR3150B, MIR3150A, HNF4G, ARMC5, ITGAD, TGFB1I1, SLC5A2, ITGAX,
BCKDK, FZD6, PYCARD, TRIM72, ZNF629, ZFHX4-AS1, CCN4, SDC2, SLC10A5, IMPA1, ZFAND1, ZFAT-AS1, ADGRB1, LRRCC1, RAD54B, IFNE, MRPS28, CIBAR1-DT, CDH17, LARP6, THAP10, DPYS, SBSPON, ITGAM, RUSF1,
FUS, PRSS8, KAT8, PRSS36, SNORA30, FBRS, LOC730183, LOC100862671, SRCAP, MIR30B, MIR30D, PEX2, HCN4, IL7, GPR20, SNX16, CPQ, ZC2HC1A, CHMP4C, PKIA, ZNF704, FEM1B, AGBL4, DSCAM, REEP1,
LINC01300, TPD52, MSC, CNGB3, ZNF267, CT62, TRPA1, LOC392232, ZNF764, ZNF771, DCTPP1, KRABD5, PHF20L1, PHKG2, RNF40, CFAP119, SLA, GDF6, DENND3, LOC100132891, LRRC49, REXO1L1P, LINC00534, CRISPLD1, VSTM1,
TFPT, KCNK9, REC114, TARM1, CD276, INSYN1, ZNF785, ZNF689, ZNF688, MIR548AA1, MYL11, SEPHS2, MIR548D1, SEPTIN1, TBC1D10B, MIR4518, ZNF48, ZNF747, LOC286094, PRR14, KHDRBS3, SLC45A4, JPH1, STAU2, JRK,
TBC1D21, LINC00051, BAGE3, BAGE2, BAGE4, LOC283731, ISLR2, ISLR, STRA6, LOC613037, MAPK3, GDPD3, OTOAP1, PRPF31, TRAM1, OSCAR, NDUFA3, STOML1, NPTN, LENG1, CNOT3, CD2BP2, ZNF768, ITGAL, TSEN34,
NEO1, ZFHX4, LILRB5, GOLGA6A, OR4N4, LOXL1-AS1, LOXL1, CHRAC1, ITGA11, TMEM86B, SLC7A13, CACNG6, CORO1A, PTP4A3, YPEL3, PRDM14, TPTE, DIAPH2, ZFAT, HNRNPA1P10, TMC4, MBOAT7, FIMP1, ALDOA, TLCD3B,
TBX6, PPP4C, ZNF784, PPP6R1, HSPBP1, MIR517C, MIR518A2, MIR516B1, MIR372, MIR373, MIR371B, MIR371A, MIR518E, MIR516A1, MIR520H, MIR521-1, MIR522, MIR527, MIR519A1, BRSK1, EFR3A, CYP11A1, LOC729739, UACA, STK3,
ST3GAL1, LACTB2, LOC286190, MPI, FAM219B, LOC286189, LILRP2, LILRA2, LILRA1, LILRB1, PTPRH
